Disease: Isolated Microphthalmia with Coloboma
Species: Rattus norvegicus
Database: Rat Genome Database disease ontology annotations
Identifier: DOID:9002642
Parent terms: is a isolated microphthalmia; is a coloboma
Child terms with annotated genes: Microphthalmia/Coloboma 10 (1); Isolated Microphthalmia with Coloboma 6 (2); Microphthalmia/Coloboma 9 (1); Microphthalmia/Coloboma 7 (1); Isolated Microphthalmia with Coloboma 5 (1); Isolated Microphthalmia with Coloboma 3 (1); Microphthalmia/Coloboma 12 (1); Microphthalmia/Coloboma 11 (1); Microphthalmia/Coloboma 13 (1)
Evidence codes: ISO sequence orthology

Genes annotated directly (2):
- Grcc10 (gene rich cluster, C10 gene): ISO from ClinVar PMID:21937992
- Stra6 (signaling receptor and transporter of retinol STRA6): ISO PMID:21901792

Further genes annotated to more specific terms (10):
- Gdf6 (growth differentiation factor 6)
- Pax6 (paired box 6)
- Gdf3 (growth differentiation factor 3)
- Tenm3 (teneurin transmembrane protein 3)
- Nhej1 (nonhomologous end-joining factor 1)
- Abcb6 (ATP binding cassette subfamily B member 6)
- Shh (sonic hedgehog signaling molecule)
- Fzd5 (frizzled class receptor 5)
- Vsx2 (visual system homeobox 2)
- Rbp4 (retinol binding protein 4)
